Organism: Homo sapiens
Source: Enrichr library GTEx Tissues V8 2023
Set type: genes expressed above or below average in a tissue or tissue sample
Resource: https://gtexportal.org/home/

Up-regulated or higher (100):
ADAM22, AKAIN1, ALS2, BARHL1, BARHL2, CA10, CACNA1A, CADPS2, CALN1, CAMK4, CBLN1, CBLN3, CCDC175, CHD7, CHN2, CKMT1B, CLVS2, CNPY1, CNTN6, CRTAM, DIRAS2, DISP2, EN2, EPB41, ETV1,
FGF17, FSTL5, GABRA6, GABRD, GALNT13, GPR137C, GPR158, GRIA4, GRIK2, GRM1, GRM4, IFNA8, KCNA1, KCNAB3, KCNC1, KCND2, KCNJ3, KCNK9, LCN8, LHX1, MAB21L1, MDGA1, MEGF11, MMP24, MTCL1,
MYT1, NEUROD1, NEUROD2, NKX6-3, NPFFR1, NPTX1, NRXN3, PAK5, PAX6, PCDHGC4, PKIB, PPFIA4, PRR35, RAB26, RBFOX3, RELN, RIT2, SCN2A, SCRT2, SHF, SHISA8, SLC22A31, SLC35F4, SRRM3, SRRM4,
STXBP5L, SYT2, SYT4, TIAM1, TMC2, TMEM145, TMEM178A, TMEM266, TRIM11, TRIM67, TRPM3, TUBA8, UNCX, VAX2, VSX1, VWC2, ZBTB18, ZFYVE28, ZIC1, ZIC2, ZIC3, ZIC4, ZIC5, ZNF382, ZNF521

Set: Brain - Cerebellar Hemisphere Female 60-69
